# adenine/guanine mispair binding

Organism: Mus musculus
Source: Gene Ontology annotations
Aspect: molecular function
Evidence codes: IBA biological aspect of ancestor

Binding to a double-stranded DNA region containing an A/G mispair.

Genes annotated directly (1):
- Mutyh (mutY DNA glycosylase): enables, IBA

Identifier: GO:0035485
Synonyms: A/G mispair binding; guanine-adenine mispair binding
Parent terms: is a mismatched DNA binding
